Organism: Homo sapiens
Source: Harmonizome dataset GAD Gene-Disease Associations
Set type: disease
Association: gene-disease associations curated from genetic association studies
Measurement: genetic association by data aggregation from genome-wide association and other genetic association studies

Genes (39):
- RARB (retinoic acid receptor beta)
- TGFB2 (transforming growth factor beta 2)
- CTNND2 (catenin delta 2)
- IGF1 (insulin like growth factor 1)
- COL2A1 (collagen type II alpha 1 chain)
- LUM (lumican)
- MMP1 (matrix metallopeptidase 1)
- TGFB1 (transforming growth factor beta 1)
- CHRM1 (cholinergic receptor muscarinic 1)
- COL18A1 (collagen type XVIII alpha 1 chain)
- IRX1 (iroquois homeobox 1)
- RASGRF1 (Ras protein specific guanine nucleotide releasing factor 1)
- ZNF831 (zinc finger protein 831)
- MMP3 (matrix metallopeptidase 3)
- HLA-DQB1 (major histocompatibility complex, class II, DQ beta 1)
- PAX6 (paired box 6)
- UMODL1 (uromodulin like 1)
- CCT5 (chaperonin containing TCP1 subunit 5)
- SOX2 (SRY-box transcription factor 2)
- TENT4A (terminal nucleotidyltransferase 4A)
- TGIF1 (TGFB induced factor homeobox 1)
- EPYC (epiphycan)
- COL1A1 (collagen type I alpha 1 chain)
- MET (MET proto-oncogene, receptor tyrosine kinase)
- HGF (hepatocyte growth factor)
- EGR1 (early growth response 1)
- GJD2 (gap junction protein delta 2)
- IRX2 (iroquois homeobox 2)
- OPTC (opticin)
- RDH8 (retinol dehydrogenase 8)
- GRM6 (glutamate metabotropic receptor 6)
- BDNF (brain derived neurotrophic factor)
- PRPH (peripherin)
- FGF2 (fibroblast growth factor 2)
- MIPEP (mitochondrial intermediate peptidase)
- ACTC1 (actin alpha cardiac muscle 1)
- FMOD (fibromodulin)
- MMP2 (matrix metallopeptidase 2)
- MYOC (myocilin)

Gene set: myopia
A refractive error in which rays of light entering the EYE parallel to the optic axis are brought to a focus in front of the RETINA when accommodation (ACCOMMODATION, OCULAR) is relaxed. This results from an overly curved CORNEA or from the eyeball being too long from front to back. It is also called nearsightedness. (Experimental Factor Ontology, EFO_0003927)
